# ACCAAAA

Organism: Rattus norvegicus
Source: miEAA, miRBase Seed family mature

microRNAs (1):
rno-miR-126b
